Set: positive regulation of proteasomal ubiquitin-dependent protein catabolic process
Species: Homo sapiens
Database: Harmonizome dataset GO Biological Process Annotations 2023
Description: Any process that activates or increases the frequency, rate or extent of the breakdown of a protein or peptide by hydrolysis of its peptide bonds, initiated by the covalent attachment of ubiquitin, and mediated by the proteasome. (Gene Ontology, GO_0032436)
Link: http://amigo.geneontology.org/amigo/term/GO_0032436
Set type: biological process
Association: gene-biological process associations from curated gene annotations
Measurement: association by literature curation

Genes (84):
RFPL1, KEAP1, SH3RF2, PABIR1, CAV1, NFE2L2, PSMD10, PRKN, RNF19A, HSPA1A, BAG2, NUB1, LRRK2, STUB1, CSNK1D, NOP53, COP1, SGTA, ANKIB1, BBS7, VCP, DDA1, SH3RF1, RACK1, RNF144A,
TAF1, RNF14, DNAJB2, RNF217, DAB2, SUMO1, DET1, RNF180, RBX1, HSPA1B, FBXO22, AKT1, HECTD1, USP5, CLU, DVL1, MDM2, SMAD7, CEBPA, SIRT6, ELOB, GABARAP, ARIH1, GSK3A, ZER1,
CDC20B, ARIH2, CDC20, RAD23A, AXIN1, NKD2, GSK3B, FZR1, UBQLN2, PLK3, TRIB3, PIAS1, TRIB1, KLHL40, ZYG11B, HSPBP1, SUMO2, CSNK1E, RNF144B, CBFA2T3, SH3RF3, TRIB2, PRICKLE1, SOCS5, DDRGK1,
BCAP31, RNF19B, SIRT2, RCHY1, HERPUD1, PLK1, UBQLN1, AXIN2, CSNK1A1
